nucleobase biosynthetic process
Homo sapiens, Harmonizome dataset GO Biological Process Annotations 2023

The chemical reactions and pathways resulting in the formation of a nucleobase, a nitrogenous base that is a constituent of a nucleic acid. (Gene Ontology, GO_0046112)

Link: http://amigo.geneontology.org/amigo/term/GO_0046112
Set type: biological process
Association: gene-biological process associations from curated gene annotations
Measurement: association by literature curation

Genes (7):
- UMPS (uridine monophosphate synthetase)
- PAICS (phosphoribosylaminoimidazole carboxylase and phosphoribosylaminoimidazolesuccinocarboxamide synthase)
- SHMT1 (serine hydroxymethyltransferase 1)
- SHMT2 (serine hydroxymethyltransferase 2)
- GMPS (guanosine monophosphate synthase)
- CTPS2 (CTP synthase 2)
- CTPS1 (CTP synthase 1)
